PCDH1 (Homo sapiens): relations recorded in curated interaction databases

PCDH1 interacts with ABCA2 (IntAct/BioGRID) [PMID 26496610]; ADGRG2 (HPRD) [PMID 15174051]; ADRA1B (HPRD) [PMID 15174051]; AGA (HPRD) [PMID 15174051]; AHSG (HPRD) [PMID 15174051]; ALB (IntAct/BioGRID/HPRD) [PMID 15174051]; AMPD3 (HPRD) [PMID 15174051]; AP1M1 (HPRD) [PMID 15174051]; AP4E1 (HPRD) [PMID 15174051]; APOA1 (HPRD) [PMID 15174051]; APOA2 (HPRD) [PMID 15174051]; APOA4 (HPRD) [PMID 15174051]; APOC1 (HPRD) [PMID 15174051]; APOC2 (HPRD) [PMID 15174051]; APOC3 (HPRD) [PMID 15174051]; APOE (HPRD) [PMID 15174051]; ARL4D (BioGRID) [PMID 33961781]; ATF7IP (BIND/IntAct/HPRD) [PMID 15231748]; ATM (HPRD) [PMID 15174051]; BBC3 (HPRD) [PMID 15174051]; CABLES1 (HPRD) [PMID 15174051]; CAMTA1 (HPRD) [PMID 15174051]; CBLN4 (BioGRID) [PMID 33961781]; CD160 (BioGRID) [PMID 33961781]; CD200R1 (BioGRID) [PMID 33961781].
PCDH1 interacts with CD4 (BioGRID) [PMID 33961781]; CD48 (BioGRID) [PMID 33961781]; CD70 (BioGRID) [PMID 33961781]; CDC45 (HPRD) [PMID 15174051]; CDCP1 (HPRD) [PMID 15174051]; CDH1 (BioGRID) [PMID 25468996]; CDH12 (BioGRID) [PMID 33961781]; CDH8 (BioGRID) [PMID 33961781]; CEACAM21 (BioGRID) [PMID 33961781]; CEP44 (HPRD) [PMID 15174051]; CFB (HPRD) [PMID 15174051]; CFD (HPRD) [PMID 15174051]; CFH (HPRD) [PMID 15174051]; CHKB (HPRD) [PMID 15174051]; CLCA2 (HPRD) [PMID 15174051]; CLEC4A (BioGRID) [PMID 33961781]; CNOT1 (HPRD) [PMID 15174051]; CORT (BioGRID) [PMID 33961781]; CRB1 (HPRD) [PMID 15174051]; CRLF1 (BioGRID) [PMID 33961781]; CROT (HPRD) [PMID 15174051]; CST3 (HPRD) [PMID 15174051]; CTSL (HPRD) [PMID 15174051]; CWF19L2 (IntAct/BioGRID) [PMID 26496610]; DBI (IntAct/BioGRID) [PMID 26496610].
PCDH1 interacts with DCD (HPRD) [PMID 15174051]; DERL1 (HPRD) [PMID 15174051]; DGKG (HPRD) [PMID 15174051]; DICER1 (HPRD) [PMID 15174051]; DKKL1 (BioGRID) [PMID 33961781]; DMD (HPRD) [PMID 15174051]; F2 (HPRD) [PMID 15174051]; F7 (HPRD) [PMID 15174051]; FCGR1A (BioGRID) [PMID 33961781]; FCGRT (BioGRID) [PMID 33961781]; FGA (HPRD) [PMID 15174051]; FLRT1 (BioGRID) [PMID 33961781]; FN1 (HPRD) [PMID 15174051]; GABBR1 (HPRD) [PMID 15174051]; GARIN5B (HPRD) [PMID 15174051]; GCN1 (HPRD) [PMID 15174051]; GFAP (HPRD) [PMID 15174051]; GJC2 (HPRD) [PMID 15174051]; GPM6A (BioGRID) [PMID 33961781]; GPX7 (BioGRID) [PMID 33961781]; GRAP2 (HPRD) [PMID 15174051]; GSN (HPRD) [PMID 15174051]; GTF3C3 (IntAct/BioGRID) [PMID 26496610]; HNRNPL (BioGRID) [PMID 28611215]; HP (HPRD) [PMID 15174051].
PCDH1 interacts with HPX (HPRD) [PMID 15174051]; HRAS (BioGRID) [PMID 30639242]; ICAM2 (BioGRID) [PMID 33961781]; ICOS (BioGRID) [PMID 33961781]; IFNE (BioGRID) [PMID 33961781]; IGDCC4 (HPRD) [PMID 15174051]; IGHG1 (HPRD) [PMID 15174051]; IGKC (HPRD) [PMID 15174051]; IL13RA2 (BioGRID) [PMID 33961781]; IL1R2 (BioGRID) [PMID 33961781]; IL20 (BioGRID) [PMID 33961781]; ITGA2 (HPRD) [PMID 15174051]; ITGA5 (BioGRID) [PMID 33961781]; ITGB5 (HPRD) [PMID 15174051]; ITIH1 (HPRD) [PMID 15174051]; ITPRID2 (IntAct/BioGRID) [PMID 26496610]; JARID2 (HPRD) [PMID 15174051]; KCNMA1 (HPRD) [PMID 15174051]; KIR3DL1 (BioGRID) [PMID 33961781]; KLK3 (HPRD) [PMID 15174051]; KRT1 (HPRD) [PMID 15174051]; KRT10 (HPRD) [PMID 15174051]; KRT13 (HPRD) [PMID 15174051]; KRT14 (HPRD) [PMID 15174051]; KRT16 (HPRD) [PMID 15174051].
PCDH1 interacts with KRT5 (HPRD) [PMID 15174051]; KRT6A (HPRD) [PMID 15174051]; KRT6B (HPRD) [PMID 15174051]; KRT9 (HPRD) [PMID 15174051]; LAT (HPRD) [PMID 15174051]; LDB3 (HPRD) [PMID 15174051]; LILRB4 (BioGRID) [PMID 33961781]; LRRN4CL (BioGRID) [PMID 33961781]; LY86 (BioGRID) [PMID 33961781]; MAGI1 (IntAct) [PMID 28514442]; MAPT (IntAct) [PMID 35063084]; MIA2 (HPRD) [PMID 15174051]; MICA (BioGRID) [PMID 33961781]; MYL4 (HPRD) [PMID 15174051]; NCOA3 (HPRD) [PMID 15174051]; NLRC4 (HPRD) [PMID 15174051]; NPHS1 (HPRD) [PMID 15174051]; NRAS (BioGRID) [PMID 30639242]; NXPH1 (BioGRID) [PMID 33961781]; NXPH2 (BioGRID) [PMID 33961781]; NXPH3 (BioGRID) [PMID 33961781]; OBSL1 (HPRD) [PMID 15174051]; OR2T6 (HPRD) [PMID 15174051]; OR3A2 (HPRD) [PMID 15174051]; OR8D2 (HPRD) [PMID 15174051].
PCDH1 interacts with PALB2 (HPRD) [PMID 15174051]; PCDH20 (BioGRID) [PMID 33961781]; PCDHA11 (BioGRID) [PMID 33961781]; PCDHB7 (BioGRID) [PMID 33961781]; PCDHGA4 (BioGRID) [PMID 33961781]; PCED1B (HPRD) [PMID 15174051]; PDCD1LG2 (BioGRID) [PMID 33961781]; PDE4B (HPRD) [PMID 15174051]; PDZRN4 (HPRD) [PMID 15174051]; PEG3 (HPRD) [PMID 15174051]; PF4V1 (HPRD) [PMID 15174051]; PLA2G4F (HPRD) [PMID 15174051]; PLAG1 (HPRD) [PMID 15174051]; PLPPR2 (BioGRID) [PMID 33961781]; POU6F2 (HPRD) [PMID 15174051]; PPBP (HPRD) [PMID 15174051]; PRG2 (BioGRID) [PMID 33961781]; PRG4 (HPRD) [PMID 15174051]; PRSS22 (BioGRID) [PMID 33961781]; PRSS3 (HPRD) [PMID 15174051]; PVR (BioGRID) [PMID 33961781]; QTRT2 (HPRD) [PMID 15174051]; RAET1E (BioGRID) [PMID 33961781]; RANBP2 (HPRD) [PMID 15174051]; RANBP3 (HPRD) [PMID 15174051].
PCDH1 interacts with RESF1 (HPRD) [PMID 15174051]; RLF (HPRD) [PMID 15174051]; RYK (BioGRID) [PMID 33961781]; RYR2 (HPRD) [PMID 15174051]; SACS (HPRD) [PMID 15174051]; SCAF1 (HPRD) [PMID 15174051]; SCN5A (HPRD) [PMID 15174051]; SDF2L1 (BioGRID) [PMID 33961781]; SEC61B (HPRD) [PMID 15174051]; SEMA6C (HPRD) [PMID 15174051]; SERPING1 (HPRD) [PMID 15174051]; SETX (HPRD) [PMID 15174051]; SGCA (BioGRID) [PMID 33961781]; SGO2 (HPRD) [PMID 15174051]; SH3BP5 (HPRD) [PMID 15174051]; SLA2 (HPRD) [PMID 15174051]; SLC1A5 (HPRD) [PMID 15174051]; SLC25A13 (HPRD) [PMID 15174051]; SLC9A8 (HPRD) [PMID 15174051]; SMAD3 (BIND/IntAct/BioGRID/HPRD) [PMID 15231748]; SORBS3 (HPRD) [PMID 15174051]; SPACA1 (BioGRID) [PMID 33961781]; SPAST (HPRD) [PMID 15174051]; SPATA31A7 (HPRD) [PMID 15174051]; SPSB2 (BioGRID) [PMID 33961781].
PCDH1 interacts with SPSB4 (BioGRID) [PMID 33961781]; SRP14 (BioGRID) [PMID 33961781]; ST13 (HPRD) [PMID 15174051]; ST8SIA2 (BioGRID) [PMID 33961781]; THRAP3 (HPRD) [PMID 15174051]; TIAM1 (HPRD) [PMID 15174051]; TLN2 (HPRD) [PMID 15174051]; TMEM115 (HPRD) [PMID 15174051]; TMPRSS11A (BioGRID) [PMID 33961781]; TRAPPC11 (HPRD) [PMID 15174051]; TRIB1 (IntAct/BioGRID) [PMID 26496610]; TSC22D1 (HPRD) [PMID 15174051]; TTN (HPRD) [PMID 15174051]; TTPAL (HPRD) [PMID 15174051]; TTR (HPRD) [PMID 15174051]; UPK2 (BioGRID) [PMID 33961781]; VIRMA (BioGRID) [PMID 29507755]; VKORC1 (BioGRID) [PMID 21103663]; VSIG4 (BioGRID) [PMID 33961781]; ZNF232 (HPRD) [PMID 15174051]; ZNF292 (HPRD) [PMID 15174051]; ZNFX1 (IntAct/BioGRID) [PMID 26496610].